PMC7858668 F2
Homo sapiens, Enrichr library PFOCR Pathways 2023

Study: PMC7858668
Set type: genes read from a pathway figure of a published paper
Resource: https://pfocr.wikipathways.org/

Genes (13):
- C4B (complement C4B (Chido/Rodgers blood group))
- C6 (complement C6)
- C4A (complement C4A (Chido/Rodgers blood group))
- CD59 (CD59 molecule (CD59 blood group))
- C3 (complement C3)
- MASP1 (MBL associated serine protease 1)
- CD59B
- MASP2 (MBL associated serine protease 2)
- TCN1 (transcobalamin 1)
- C2 (complement C2)
- C5 (complement C5)
- DPP4 (dipeptidyl peptidase 4)
- CD46 (CD46 molecule)
